Curated Gene Ontology annotations of one organism
Evidence codes: ISS sequence or structural similarity

host cell plasma membrane (cellular component, GO:0020002)
- SH (Small hydrophobic protein): located in, ISS

virion membrane (cellular component, GO:0055036)
- SH: located in, ISS

Organism: Mumps virus strain Takahashi
